Gene set: PMC9714264-DataSheet 1.pdf-3-STAT4 STAT4
Species: Homo sapiens
Database: Enrichr library Rummagene transcription factors
Study: PMC9714264
Set type: gene sets mined from supplementary tables of open-access papers
Resource: https://rummagene.com/

Genes (39):
ARID5B CALD1 CDCA8 CKS1B CLSPN COL4A1 COL4A2 CSNK1A1 DEK EDN1 EGR3 ERRFI1 ESCO2 EZR FN1 FOXM1 GADD45A HELLS HJURP KIF23 KLF6 LDLR MCM3 NEDD4L NUSAP1
RANBP1 RAP2B RCAN1 RGS5 RTN4 SERPINB5 STMN1 TACC3 TACSTD2 THBS1 TM4SF1 TMPO TPM4 TRIB1
